Gene set: Syndecan Interactions R-HSA-3000170
Species: Homo sapiens
Database: Enrichr library Reactome 2022
Set type: genes taking part in a curated pathway
Resource: https://reactome.org/download-data

Genes (20):
SDC2, ITGB5, FGF13, TNNI3, PRKCA, ITGB1, ACTN1, ITGA6, ITGAV, VTN, CASK, SDC1, ITGB4, ITGB3, TGFB1, TRAPPC4, THBS1, ITGA2, SDC4, SDC3
